# BRCA1 (BRCA1 DNA repair associated)

Organism: Homo sapiens
Source: TFLink, small-scale evidence

Targets (71):
- AKR1B1 (aldo-keto reductase family 1 member B): chromatin immunoprecipitation assay, inferred by curator [GTRD, ReMap, TRED]; PMID 29126285, 27924024, 17202159
- AR (androgen receptor): inferred by curator [TRED]; PMID 17202159
- AREG (amphiregulin): inferred by curator [TRED, TRRUST]; PMID 17202159, 29087512, 20103632
- ASPM (assembly factor for spindle microtubules): chromatin immunoprecipitation assay, inferred by curator [GTRD, ReMap, TRRUST]; PMID 29087512, 29126285, 27924024, 16123590
- ATM (ATM serine/threonine kinase): chromatin immunoprecipitation assay, inferred by curator [GTRD, TRRUST]; PMID 22832221, 29087512, 27924024
- BACH1 (BTB domain and CNC homolog 1): chromatin immunoprecipitation assay, inferred by curator [GTRD, TRRUST]; PMID 29087512, 14576433, 27924024
- BCL2 (BCL2 apoptosis regulator): chromatin immunoprecipitation assay, inferred by curator [GTRD, TRED]; PMID 27924024, 17202159
- BRCA2 (BRCA2 DNA repair associated): chromatin immunoprecipitation assay, inferred by curator [GTRD, ReMap, TRRUST]; PMID 29087512, 29126285, 27924024, 11405179
- BRIP1 (BRCA1 interacting DNA helicase 1): chromatin immunoprecipitation assay, inferred by curator [GTRD, ReMap, TRRUST]; PMID 29126285, 29087512, 14576433, 27924024
- CASR (calcium sensing receptor): inferred by curator [TRRUST]; PMID 29087512, 21296416
- CCNB1 (cyclin B1): chromatin immunoprecipitation assay, inferred by curator [GTRD, ReMap, TRRUST]; PMID 29087512, 12647291, 29126285, 27924024
- CCND1 (cyclin D1): chromatin immunoprecipitation assay, inferred by curator [GTRD, ReMap, TRRUST]; PMID 29126285, 29087512, 12032322, 27924024
- CDH15 (cadherin 15): inferred by curator [TRRUST]; PMID 22120723, 29087512, 19882246
- CDH3 (cadherin 3): inferred by curator [TRRUST]; PMID 22120723, 29087512, 19882246
- CDKN1A (cyclin dependent kinase inhibitor 1A): chromatin immunoprecipitation assay, inferred by curator [GTRD, TRRUST]; PMID 12647291, 21245169, 9926942, 10196224, 16735508, 27924024 and 3 more
- CDKN1B (cyclin dependent kinase inhibitor 1B): chromatin immunoprecipitation assay, inferred by curator [GTRD, TRRUST]; PMID 18025037, 29087512, 27924024, 16331276
- CTSD (cathepsin D): chromatin immunoprecipitation assay, inferred by curator [GTRD, TRRUST]; PMID 11244506, 29087512, 27924024
- CXCL1 (C-X-C motif chemokine ligand 1): inferred by curator [TRRUST]; PMID 22120723, 29087512
- CYP19A1 (cytochrome P450 family 19 subfamily A member 1): chromatin immunoprecipitation assay, inferred by curator [GTRD, HTRI, TRRUST]; PMID 19445691, 27924024, 21087664, 29087512, 22900683, 16940443
- CYP1A1 (cytochrome P450 family 1 subfamily A member 1): chromatin immunoprecipitation assay, inferred by curator [GTRD, HTRI, ReMap, TRRUST]; PMID 29126285, 16567799, 27924024, 29087512, 22900683
- CYP1B1 (cytochrome P450 family 1 subfamily B member 1): chromatin immunoprecipitation assay, inferred by curator [GTRD, HTRI, TRRUST]; PMID 27924024, 22900683, 29087512, 16567799
- DDB2 (damage specific DNA binding protein 2): chromatin immunoprecipitation assay, inferred by curator [GTRD, ReMap, TRED, TRRUST]; PMID 12170778, 29126285, 27924024, 17202159, 29087512
- DDIT3 (DNA damage inducible transcript 3): chromatin immunoprecipitation assay, inferred by curator [GTRD, TRRUST]; PMID 29087512, 27924024, 21700680
- E2F6 (E2F transcription factor 6): chromatin immunoprecipitation assay, inferred by curator [GTRD, ReMap, TRRUST]; PMID 17096023, 29087512, 29126285, 27924024
- EGFR (epidermal growth factor receptor): inferred by curator [TRRUST]; PMID 29087512, 21396117
- EGR1 (early growth response 1): chromatin immunoprecipitation assay, inferred by curator [GTRD, ReMap, TRRUST]; PMID 29087512, 29126285, 27924024, 20103632
- ELK1 (ETS transcription factor ELK1): chromatin immunoprecipitation assay, inferred by curator [ReMap, TRED]; PMID 29126285, 17202159
- ELK4 (ETS transcription factor ELK4): chromatin immunoprecipitation assay, inferred by curator [GTRD, ReMap, TRED]; PMID 29126285, 27924024, 17202159
- EP300 (EP300 lysine acetyltransferase): chromatin immunoprecipitation assay, inferred by curator [GTRD, TRRUST]; PMID 29087512, 11782371, 27924024, 11405179
- ERG (ETS transcription factor ERG): inferred by curator [TRED]; PMID 17202159
- ESR1 (estrogen receptor 1): inferred by curator [TRED, TRRUST]; PMID 20060929, 17202159, 29087512
- ETS1 (ETS proto-oncogene 1, transcription factor): chromatin immunoprecipitation assay, inferred by curator [GTRD, TRED]; PMID 27924024, 17202159
- FOS (Fos proto-oncogene, AP-1 transcription factor subunit): chromatin immunoprecipitation assay, inferred by curator [GTRD, ReMap, TRRUST]; PMID 11313879, 29087512, 29126285, 27924024
- FOXC1 (forkhead box C1): chromatin immunoprecipitation assay, inferred by curator [GTRD, ReMap, TRRUST]; PMID 22120723, 29087512, 29126285, 27924024
- FOXC2 (forkhead box C2): chromatin immunoprecipitation assay, inferred by curator [GTRD, TRRUST]; PMID 22120723, 29087512, 27924024
- FST (follistatin): chromatin immunoprecipitation assay, inferred by curator [GTRD, TRRUST]; PMID 22685544, 29087512, 27924024
- GADD45A (growth arrest and DNA damage inducible alpha): chromatin immunoprecipitation assay, inferred by curator [GTRD, TRED, TRRUST]; PMID 17428466, 12647291, 18350249, 11777930, 10962562, 27924024 and 3 more
- HIF1A (hypoxia inducible factor 1 subunit alpha): chromatin immunoprecipitation assay, inferred by curator [GTRD, ReMap, TRRUST]; PMID 27924024, 29087512, 29126285, 16543242
- HMGA2 (high mobility group AT-hook 2): chromatin immunoprecipitation assay, inferred by curator [GTRD, ReMap, TRRUST]; PMID 20007691, 29087512, 29126285, 27924024
- HNRNPA2B1 (heterogeneous nuclear ribonucleoprotein A2/B1): chromatin immunoprecipitation assay, inferred by curator [GTRD, TRRUST]; PMID 21099359, 29087512, 27924024
- HSPA5 (heat shock protein family A (Hsp70) member 5): chromatin immunoprecipitation assay, inferred by curator [GTRD, ReMap, TRRUST]; PMID 27924024, 29087512, 29126285, 18776923
- IFNA1 (interferon alpha 1): inferred by curator [TRRUST]; PMID 17374731, 29087512
- IGF1 (insulin like growth factor 1): inferred by curator [TRRUST]; PMID 29087512, 18045956
- IGF1R (insulin like growth factor 1 receptor): chromatin immunoprecipitation assay, inferred by curator [GTRD, TRED, TRRUST]; PMID 11001824, 19223505, 27924024, 17202159, 29087512
- IRF7 (interferon regulatory factor 7): chromatin immunoprecipitation assay, inferred by curator [GTRD, TRRUST]; PMID 17374731, 29087512, 27924024
- IRF9 (interferon regulatory factor 9): chromatin immunoprecipitation assay, inferred by curator [GTRD, ReMap, TRRUST]; PMID 29087512, 29126285, 27924024, 12212615
- JAK1 (Janus kinase 1): inferred by curator [TRED, TRRUST]; PMID 17202159, 29087512, 11163768
- JAK2 (Janus kinase 2): chromatin immunoprecipitation assay, inferred by curator [GTRD, ReMap, TRED, TRRUST]; PMID 29126285, 11163768, 27924024, 17202159, 29087512
- KCNH4 (potassium voltage-gated channel subfamily H member 4): inferred by curator [TRED]; PMID 17202159
- KCNH8 (potassium voltage-gated channel subfamily H member 8): inferred by curator [TRED]; PMID 17202159
- KHSRP (KH-type splicing regulatory protein): chromatin immunoprecipitation assay, inferred by curator [GTRD, ReMap, TRRUST]; PMID 29087512, 21099359, 29126285, 27924024
- KRT17 (keratin 17): chromatin immunoprecipitation assay, inferred by curator [GTRD, ReMap, TRRUST]; PMID 29087512, 29126285, 27924024, 19882246
- KRT18 (keratin 18): chromatin immunoprecipitation assay, inferred by curator [GTRD, ReMap, TRRUST]; PMID 15831101, 29087512, 29126285, 27924024
- KRT5 (keratin 5): chromatin immunoprecipitation assay, inferred by curator [GTRD, ReMap, TRRUST]; PMID 29126285, 16241993, 27924024, 19882246, 29087512
- MAD2L1 (mitotic arrest deficient 2 like 1): chromatin immunoprecipitation assay, inferred by curator [GTRD, ReMap, TRRUST]; PMID 29087512, 29126285, 27924024, 15563594
- MDC1 (mediator of DNA damage checkpoint 1): chromatin immunoprecipitation assay, inferred by curator [GTRD, TRRUST]; PMID 22942284, 29087512, 27924024
- MDM2 (MDM2 proto-oncogene): chromatin immunoprecipitation assay, inferred by curator [GTRD, ReMap, TRRUST]; PMID 11256609, 29087512, 29126285, 27924024
- MYC (MYC proto-oncogene, bHLH transcription factor): chromatin immunoprecipitation assay, inferred by curator [GTRD, ReMap, TRRUST]; PMID 29126285, 12032322, 27924024, 12646176, 29087512
- PCNA (proliferating cell nuclear antigen): chromatin immunoprecipitation assay, inferred by curator [GTRD, ReMap, TRED]; PMID 29126285, 27924024, 17202159
- RNASEL (ribonuclease L): inferred by curator [TRRUST]; PMID 15940267, 29087512
- S100A2 (S100 calcium binding protein A2): chromatin immunoprecipitation assay, inferred by curator [GTRD, ReMap, TRRUST]; PMID 24556685, 29087512, 29126285, 27924024
- SIRT1 (sirtuin 1): chromatin immunoprecipitation assay, inferred by curator [GTRD, ReMap, TRRUST]; PMID 29126285, 20160719, 18851829, 9000507, 21407215, 27924024 and 1 more
- STAT1 (signal transducer and activator of transcription 1): chromatin immunoprecipitation assay, inferred by curator [GTRD, TRRUST]; PMID 17374731, 29087512, 27924024
- STAT2 (signal transducer and activator of transcription 2): chromatin immunoprecipitation assay, inferred by curator [GTRD, ReMap, TRRUST]; PMID 17374731, 29087512, 29126285, 27924024
- STAT3 (signal transducer and activator of transcription 3): chromatin immunoprecipitation assay, inferred by curator [GTRD, ReMap, TRED, TRRUST]; PMID 29126285, 11163768, 27924024, 17202159, 29087512
- TAF10 (TATA-box binding protein associated factor 10): chromatin immunoprecipitation assay, inferred by curator [GTRD, ReMap, TRED]; PMID 29126285, 27924024, 17202159
- TFF1 (trefoil factor 1): chromatin immunoprecipitation assay, inferred by curator [ReMap, TRRUST]; PMID 29087512, 11244506, 29126285
- TP53 (tumor protein p53): chromatin immunoprecipitation assay, inferred by curator [GTRD, ReMap, TRED]; PMID 29126285, 27924024, 17202159
- TP63 (tumor protein p63): inferred by curator [TRRUST]; PMID 29087512, 16241993
- VEGFA (vascular endothelial growth factor A): chromatin immunoprecipitation assay, inferred by curator [GTRD, ReMap, TRRUST]; PMID 27924024, 29087512, 29126285, 16543242
- XPC (XPC complex subunit, DNA damage recognition and repair factor): chromatin immunoprecipitation assay, inferred by curator [GTRD, ReMap, TRRUST]; PMID 29087512, 12647291, 29126285, 27924024
